# PMC8126782-pnas.2102050118.sd03.xlsx-Down-genes-gene

Organism: Homo sapiens
Source: Enrichr library Rummagene signatures
Set type: gene sets mined from supplementary tables of open-access papers
Resource: https://rummagene.com/

Labelled down (675):
KRT7, PAFAH1B3, DST, SMC1A, CIAO2B, COX7A2P2, SSRP1, BTG1, UGP2, NPC2, ACAT2, ATP6V1E1, ZPR1, S100A14, TOP2A, ATP5F1D, SAA1, GIPC1, LDHA, LUZP1, SLC26A2, SH3KBP1, MT-ND3, DHCR24, PTTG1IP,
PYGB, JUN, RBMS1, S100A13, ETHE1, RBBP7, CBX1, TUBG1, CST3, KRT5, TUBA4A, SPATS2L, PLEK2, ITGB1, SERPINE1, KRT81, PSMA4, MRTO4, DMKN, H2AZ1, MCRIP2, VPS29, SMIM30, TAGLN, TIMM17A,
LGALS1, NAV1, S100A6, KRT6B, MT2A, DHRS7, PNRC1, CAV2, KRT8, UQCC3, MRPL34, TFDP3, CTSD, PYGL, TSPO, SDC4, DNMT1, FSTL3, SERPINE2, GPATCH4, NPM3, IER2, LAMA3, CD151, NQO1,
FLNA, FAM50A, CYB5R3, H4C5, HNRNPA2B1, IFI27L1, RCN1, CTTN, RHOD, CALM2, ABRACL, COPS9, ITGA6, POLR2G, CAMK2N1, ORMDL2, ARPC3, BCAP29, CARS2, UAP1, PSAP, SERINC2, RRP15, DTYMK, NDUFA13,
PGP, GNG12, LAPTM4A, CSTA, TDG, FDX1, FDFT1, COMT, NAA38, JUNB, TAGLN2, IL18, LDLR, BOD1L1, CCND1, MRPS18C, PNP, SON, LAPTM4B, ANKRD11, DSG2, PDPN, FBLN1, TMOD3, S100A11,
TRAM1, NR2F6, SINHCAF, TIMM10, DDA1, PDLIM7, HMGCS1, SKA2, GGCT, KRT10, CEBPB, PERP, MT-CO2, VCL, RPS27L, MICOS13, AHNAK, CKS1B, SLC52A1, DEK, COPS8, CNN2, H4C15, MT-CYB, H4C8,
PITX1, H4C13, CALD1, ESF1, MAP1LC3B2, ATF4, RBX1, EXOSC8, DSP, CLNS1A, CDKN3, MT1X, ID1, FASN, HNRNPDL, DUSP1, CMSS1, STMP1, DSTN, EIF5, JOSD2, PRDX5, MBOAT2, H1-10, ITM2B,
DBN1, LAMP1, XPO1, LY6K, TGFBI, ACLY, ODC1, FABP5P3, NNMT, IGFBP7, TMX2, PTS, DNAJB6, ITGB4, MT-ND4L, ROMO1, SPINT2, IFITM3, LAMTOR2, NASP, MRPS21, MYL12A, ERGIC1, SLC3A2, SLC25A37,
COX7A2, CENPW, TPM4, IPO7, SH3BGRL3, TUBB, ASPH, MAT2A, CDK6, MDH1, MYL6, DESI1, SDF2L1, EBP, TAF1D, HMGB1, NUDC, DDX39A, TIMM8B, SERPINH1, TRAP1, H2AJ, PSMB1, FABP5, ID3,
TOMM40, CDC20, GSTP1, PRMT1, NAP1L4, FXYD5, KRT6C, MRPL33, H4C16, TCEAL9, COX6C, GPRC5A, HMGN2, MVD, GNL3, TMPO, NUCKS1, ANPEP, HSPA8, FERMT1, SMC4, CACYBP, CTSV, RRM2, MSRB2,
CDK4, H4C1, TUBA1C, ATP1B1, AKAP9, SLC52A2, ANXA2, FBLIM1, REX1BD, H4C14, SUPT16H, ZFP36L1, DUSP4, FOS, DDX21, POLR1D, CD59, DNAJA1, YIF1A, EFHD2, MSMO1, HP1BP3, TUBA1A, CENPF, NFKBIA,
MT-ND4, ALYREF, CDK2AP2, TPX2, NDUFB4, PPP1R14B, PON2, RABAC1, HMGA2, BRI3, DDX18, SPCS2, SERINC3, FHL2, PTGES, CBX5, NXT1, CAPN1, PHLDA3, CTSC, ZNHIT1, ZNRD2, PMEPA1, NT5E, H4C3,
SYT8, ISOC2, FDPS, ATP6V1G1, HTRA1, SMC2, TPM1, NDUFAF8, IER3, ACTN1, SAA2, DAAM1, JAG1, LAMC2, ECI1, CD63, LYPLA1, IVNS1ABP, GNPNAT1, DUT, PCBD1, SQSTM1, HNRNPU, EBNA1BP2, SLC7A5,
MRPL13, TNFRSF1A, SRSF7, H4C12, BLVRB, CFL1, TRMT10C, TECR, TMEM50A, EIF3B, SNRPB2, PRP4K, ACAT1, SEC62, H4C4, DEGS1, NPDC1, TNS4, VIM, FLNB, TMEM230, THBS1, RRP1B, CAPNS1, UBE2T,
SFPQ, IGFBP6, TRIP6, IQGAP1, HACD3, EZR, TYMS, KPNA2, SSBP1, CXCL2, UPP1, ASPM, SELENOM, ZFP36L2, RAD23A, GANAB, PKP3, PRDX1, RPA3, HNRNPH3, PTTG3P, EIF3A, ISCU, RNF126, MRPS33,
SLC20A1, SNRPA1, PDZD11, CPNE3, NME4, YDJC, TIMP1, SLC39A4, NIFK, HNRNPAB, RAB32, TNIP1, TAF10, BAX, HMGB2, PCNA, TNFRSF12A, CSF3, WDR43, S100A2, POLD4, KLF6, MORF4L2, EMP3, HMGB3,
RNASEH2C, LY6E, CAVIN3, OPTN, HMOX2, EPRS1, IKBIP, MCM7, GRINA, UBE2S, TUBB4B, GOPC, LITAF, CXCL3, F3, TSC22D1, FAM114A1, RBIS, NDUFC1, SBDS, PFDN1, RAC2, AVPI1, KRTCAP2, JUND,
MANF, IFITM2, PLOD2, CTSB, VDAC3, CD81, RND3, POMP, H4C9, SELENOS, H4C2, TMEM141, PHF19, DCTPP1, PSIP1, RRAS, FAM162A, TBCB, PEA15, MT-ATP6, MIF, STIP1, SLPI, GSTO1, POP7,
TXNDC9, ACBD3, SH2D2A, LGALS3, GMNN, HOMER3, GAS6, EGFR, MAP7D1, SLC38A1, TCOF1, OCIAD2, SOX4, BTG3, DNAJC15, DKC1, PNN, IFI27, TMSB4X, YIPF5, IFI27L2, CTSL, XBP1, SLIRP, HIF1A,
BBLN, ANP32E, HSPE1, ATP1A1, ARF4, FADS1, APP, TMEM160, BUB3, SDC1, CAP1, MYL12B, CKS2, GADD45A, RALA, DUSP23, CD9, HSPA1A, RRBP1, VPS28, KYNU, COPB1, SERPINB5, ANXA1, NUPR1,
AP2B1, CYB5A, ACTN4, AHSA1, MT-ND2, CTSZ, PRC1, SHARPIN, ACTB, PHPT1, MTIF3, H4C6, LAMB3, PGLS, YWHAG, UBC, BLVRA, H4C11, PLEC, MAP1LC3B, HSPA5, HSP90AA4P, TRA2B, CARHSP1, CHCHD3,
CHMP2A, MRPL32, MYH9, PTP4A1, LIMA1, SLK, GALNT2, AK1, GSTK1, P4HA2, BIRC5, TK1, ATAD2, NT5DC2, GRN, RBCK1, DCUN1D5, EMG1, CLTB, PTTG1, MYBL2, FN1, EIF3J, TMEM106C, EFNA1,
DDIT4, METRN, CCNB1, TNFAIP3, FTL, MT-ND6, MT-ND5, MAD2L1, AMIGO2, ELOC, IRF2BP2, EIF4A2, NUCLEOLIN, TLE5, NOP16, TFDP1, KDELR2, DNAJC9, APLP2, STMN1, UBB, UCK2, FAM177A1, CHORDC1, OAT,
COL17A1, REEP5, MKI67, ELOVL1, PTTG2, RANBP1, CAPG, TUBA1B, ANGPTL4, ILK, MGST3, DCAF13, NDUFB3, SACK1A, DNTTIP2, TOMM5, MRPL4, ACTG1, CCDC59, MZT1, CEBPZ, S100A10, SFN, PPIC, COA6,
CEP170, PTPRF, MRPL15, COX20, TUBB6, GNAS, HSPD1, ACADVL, NDUFA1, VAMP8, NDUFB1, PSMD2, LYAR, MFSD12, NOP58, CYCS, PLAU, DHCR7, SCD, EIF5B, HSPH1, PCLAF, PRNP, PDLIM1, BASP1,
CXCL1, NOP56, CHCHD10, PDXK, PSMC2, SLC38A2, ARL6IP1, EIF3M, FNDC3B, SFRP1, CCDC85B, KRT6A, ANXA3, RPL22L1, HNRNPD, RHEB, COL4A2, PALLD, UCHL3, KRT14, GTF2H5, COPE, SPTBN1, MCL1, PRELID3B,
CKLF, POLR3K, MRPL16, HSP90AA1, CSRP1, ANXA2P2, EDF1, YIPF3, PLAUR, TRAPPC1, DYNC1I2, CALU, HMGA1, YBX3, SMC3, TRAPPC4, MRPL17, PPDPF, UFM1, PHLDA1, BAZ1B, SAT1, NUSAP1, UBE2C, ATP5MF

Study: PMC8126782
